Compound: SPARFLOXACIN
Species: Homo sapiens
Database: Probes & Drugs

Targets (12):
- CACNA1C (calcium voltage-gated channel subunit alpha1 C): cellular pActivity 4.05
- CACNA1D (calcium voltage-gated channel subunit alpha1 D): cellular pActivity 4.05
- CACNA1F (calcium voltage-gated channel subunit alpha1 F): cellular pActivity 4.05
- CACNA1S (calcium voltage-gated channel subunit alpha1 S): cellular pActivity 4.05
- GYRA: inhibitor
- GYRB: modulator
- KCNH2 (potassium voltage-gated channel subfamily H member 2): biochemical pActivity 4.74; cellular pActivity 4.47
- MAPK1 (mitogen-activated protein kinase 1): biochemical pActivity 5.35
- PARC: inhibitor; drug target
- PARE: inhibitor; drug target
- POLB (DNA polymerase beta): biochemical pActivity 4.35
- TOP2A (DNA topoisomerase II alpha): inhibitor
